Organism: Homo sapiens
Source: Enrichr library Rummagene signatures
Set type: gene sets mined from supplementary tables of open-access papers
Resource: https://rummagene.com/

Labelled down (26):
ATP2B4 CCL18 CCL3 CCL3L1 CCL3L3 CDK2 CHST4 COPZ1 CTDSP2 DNAJB1 DUSP1 FBXO7 IL36G IL4I1 MAP3K8 MAPKAPK2 MSN PITPNA PLA1A PTK2B RLBP1 RNF5 SUOX TSPAN18 TUBAL3
UBD

Gene list: PMC6759764-mBio.02016-19-st002.xlsx-down Fold 1 50-SYMBOL
Study: PMC6759764
